Organism: Rattus norvegicus
Source: Gene Ontology annotations
Aspect: cellular component
Evidence codes: IBA biological aspect of ancestor; IDA direct assay; IEA electronic annotation; ISO sequence orthology; ISS sequence or structural similarity

Genes annotated directly (9):
- Esyt2 (extended synaptotagmin 2): located in, ISO
- Gramd1a (GRAM domain containing 1A): is active in, IBA | located in, ISS; IEA; ISO
- Ltap1 (lipid transport auxiliary protein 1): located in, ISS; ISO
- Osbpl5 (oxysterol binding protein-like 5): is active in, ISO | located in, IEA; ISO
- Osbpl8 (oxysterol binding protein-like 8): is active in, IEA; ISO
- Pitpnm2 (phosphatidylinositol transfer protein, membrane-associated 2): is active in, IEA; ISO
- Sacm1l (SAC1 like phosphatidylinositide phosphatase): located in, IDA PMID:27044890; ISO
- Saraf (store-operated calcium entry-associated regulatory factor): located in, ISS; ISO
- Stimate (STIM activating enhancer): located in, ISS

Genes annotated directly: located in, IEA; ISO (4):
- C2cd2l (C2CD2-like)
- Esyt3 (extended synaptotagmin 3)
- Gramd1b (GRAM domain containing 1B)
- Gramd1c (GRAM domain containing 1C)

Genes annotated directly: is active in, ISO (4):
- Iqsec1 (IQ motif and Sec7 domain ArfGEF 1)
- Osbpl3 (oxysterol binding protein-like 3)
- Osbpl6 (oxysterol binding protein-like 6)
- Pitpnm1 (phosphatidylinositol transfer protein, membrane-associated 1)

GO term: endoplasmic reticulum-plasma membrane contact site
A contact site between the endoplasmic reticulum membrane and the plasma membrane, structured by bridging complexes.
Identifier: GO:0140268
Synonyms: endoplasmic reticulum-plasma membrane contact junction; EPCS; ER-plasma membrane contact site; ER-PM contact site
Parent terms: is a organelle membrane contact site
